Organism: Mus musculus
Source: Gene Ontology annotations
Aspect: biological process
Evidence codes: IDA direct assay; IEA electronic annotation; ISO sequence orthology

Genes annotated directly (5):
- Adcy6 (adenylate cyclase 6): involved in, ISO
- Nr4a3 (nuclear receptor subfamily 4, group A, member 3): involved in, IDA PMID:18325999
- Drd5 (dopamine receptor D5): involved in, IEA; ISO
- Drd1 (dopamine receptor D1): involved in, IEA; ISO
- Gnas (GNAS complex locus): involved in, ISO

Further genes annotated to more specific terms (41):
Prkd1 Oprm1 Gna15 Htr1a Slc1a1 Lrrk2 Htr3a Htr2b Gnb5 Ptger1 Adcy5 Htr6 Nherf1 Gnao1 Htr4 Drd2 Ncstn Gper1 Taar1 App Slc6a4 Aplp1 Drd3 Htr7 Htt
Sin3a Klf16 Gnal Flna Gna14 Rgs9 Gnai1 Htr2a Htr2c Gnaq Tgm2 Gna11 Drd4 Htr3b Gm527 Dnm2

GO term: cellular response to catecholamine stimulus
Any process that results in a change in state or activity of a cell (in terms of movement, secretion, enzyme production, gene expression, etc.) as a result of a catecholamine stimulus. A catecholamine is any of a group of biogenic amines that includes 4-(2-aminoethyl)pyrocatechol [4-(2-aminoethyl)benzene-1,2-diol] and derivatives formed by substitution.
Identifier: GO:0071870
Parent terms: is a cellular response to monoamine stimulus; is a response to catecholamine; is a cellular response to oxygen-containing compound
Child terms with annotated genes: cellular response to norepinephrine stimulus (3); cellular response to dopamine (42)
